microRNA set: GO0010039 response to iron ion
Species: Rattus norvegicus
Database: miEAA, miRWalk GO mature

microRNAs (5):
- rno-miR-1-3p
- rno-miR-15a-5p
- rno-miR-15b-5p
- rno-miR-16-5p
- rno-miR-322-5p
